positive regulation of cytokine production involved in immune response
Mus musculus, Gene Ontology annotations

Any process that activates or increases the frequency, rate, or extent of cytokine production that contributes to an immune response.

Identifier: GO:0002720
Parent terms: is a positive regulation of cytokine production; is a positive regulation of production of molecular mediator of immune response; is a regulation of cytokine production involved in immune response
Regulates: positively regulates cytokine production involved in immune response
Child terms with annotated genes: positive regulation of T cell cytokine production (32); positive regulation of natural killer cell cytokine production (6); positive regulation of dendritic cell cytokine production (11); positive regulation of myeloid leukocyte cytokine production involved in immune response (21)
Aspect: biological process
Evidence codes: IBA biological aspect of ancestor; IDA direct assay; IEA electronic annotation; IMP mutant phenotype; ISO sequence orthology; ISS sequence or structural similarity

Genes annotated directly (15):
- Clec7a (C-type lectin domain family 7, member a): involved in, IDA PMID:27288407; IBA
- F2rl1 (F2R like trypsin receptor 1): involved in, ISS; IEA; ISO
- Ffar2 (free fatty acid receptor 2): involved in, IMP PMID:23665276
- Ffar3 (free fatty acid receptor 3): involved in, IMP PMID:23665276
- Hk1 (hexokinase 1): involved in, IDA PMID:27374331
- Htr2a (5-hydroxytryptamine (serotonin) receptor 2A): involved in, ISO; IEA
- Inava (innate immunity activator): involved in, ISS; IEA; ISO
- Kit (Kit proto-oncogene receptor tyrosine kinase): involved in, IEA
- Laptm5 (lysosomal-associated protein transmembrane 5): involved in, IMP (happens during toll-like receptor 4 signaling pathway; occurs in macrophage) PMID:22733818
- Nlrp3 (NLR family, pyrin domain containing 3): involved in, IMP PMID:27374331
- Nod2 (nucleotide-binding oligomerization domain containing 2): involved in, ISS; ISO
- Scimp (SLP adaptor and CSK interacting membrane protein): involved in, IMP PMID:27288407
- Sphk2 (sphingosine kinase 2): involved in, IMP PMID:17346996
- Tek (TEK receptor tyrosine kinase): acts upstream of or within, IDA PMID:20060382
- Tnfrsf14 (tumor necrosis factor receptor superfamily, member 14 (herpesvirus entry mediator)): acts upstream of or within, IMP (positively regulates cytokine production involved in immune response) PMID:21236258 | involved in, IBA

Genes annotated directly: involved in, IEA; ISO (4):
- Irf5 (interferon regulatory factor 5)
- Lacc1 (laccase domain containing 1)
- Trim6 (tripartite motif-containing 6)
- Wnt5a (WNT family member 5A)

Further genes annotated to more specific terms (55):
- Arid5a (AT-rich interaction domain 5A)
- B2m (beta-2 microglobulin)
- Cd160 (CD160 antigen)
- Cd226 (CD226 antigen)
- Cd36 (CD36 molecule)
- Cd55 (CD55 molecule, decay accelerating factor for complement)
- Cd55b (CD55 molecule, decay accelerating factor for complement B)
- Cd7 (CD7 antigen)
- Cd74 (CD74 antigen (invariant polypeptide of major histocompatibility complex, class II antigen-associated))
- Cd81 (CD81 antigen)
- Clnk (cytokine-dependent hematopoietic cell linker)
- Ddx1 (DEAD box helicase 1)
- Ddx21 (DExD box helicase 21)
- Dennd1b (DENN domain containing 1B)
- Dhx36 (DEAH-box helicase 36)
- Fcer1g (Fc receptor, IgE, high affinity I, gamma polypeptide)
- Fzd5 (frizzled class receptor 5)
- Gata3 (GATA binding protein 3)
- Gimap3 (GTPase, IMAP family member 3)
- Gimap5 (GTPase, IMAP family member 5)
- Ifng (interferon gamma)
- Il18 (interleukin 18)
- Il18r1 (interleukin 18 receptor 1)
- Il1b (interleukin 1 beta)
- Il1r1 (interleukin 1 receptor, type I)
- Il21 (interleukin 21)
- Il4 (interleukin 4)
- Il6 (interleukin 6)
- Malt1 (MALT1 paracaspase)
- Map3k7 (mitogen-activated protein kinase kinase kinase 7)
- Mavs (mitochondrial antiviral signaling protein)
- Mif (macrophage migration inhibitory factor (glycosylation-inhibiting factor))
- Nmu (neuromedin U)
- Nmur1 (neuromedin U receptor 1)
- Nr4a3 (nuclear receptor subfamily 4, group A, member 3)
- Plcg2 (phospholipase C, gamma 2)
- Prkcz (protein kinase C, zeta)
- Rigi (RNA sensor RIG-I)
- Rsad2 (radical S-adenosyl methionine domain containing 2)
- Rtn4 (reticulon 4)
- Sash3 (SAM and SH3 domain containing 3)
- Sectm1a (secreted and transmembrane 1A)
- Sectm1b (secreted and transmembrane 1B)
- Sema7a (sema domain, immunoglobulin domain (Ig), and GPI membrane anchor, (semaphorin) 7A)
- Sirt1 (sirtuin 1)
- Slamf1 (signaling lymphocytic activation molecule family member 1)
- Spon2 (spondin 2, extracellular matrix protein)
- Tbx21 (T-box 21)
- Ticam1 (TIR domain containing adaptor molecule 1)
- Tlr2 (toll-like receptor 2)
- Tlr4 (toll-like receptor 4)
- Tnfsf4 (tumor necrosis factor (ligand) superfamily, member 4)
- Traf2 (TNF receptor-associated factor 2)
- Traf6 (TNF receptor-associated factor 6)
- Xcl1 (chemokine (C motif) ligand 1)
